# 3-demethylubiquinol 3-O-methyltransferase activity

Organism: Saccharomyces cerevisiae S288C
Source: Gene Ontology annotations
Aspect: molecular function
Evidence codes: IEA electronic annotation; IMP mutant phenotype; NAS non-traceable author statement; RCA reviewed computational analysis

Catalysis of the reaction: a 3-demethylubiquinol + S-adenosyl-L-methionine = a ubiquinol + S-adenosyl-L-homocysteine + H+.

Genes annotated directly (1):
- COQ3 (hexaprenyldihydroxybenzoate methyltransferase): enables, IMP PMID:10419476; IEA; RCA (part of biosynthetic process; occurs in cytosol; has input S-adenosyl-L-methionine zwitterion; has input 3-demethylubiquinol-6; has output hydron); RCA (part of ubiquinone biosynthetic process; occurs in cytosol; has input S-adenosyl-L-methionine zwitterion; has input 3-demethylubiquinol-6; has output hydron)

Complexes and other annotated entities (1):
- CoQ biosynthetic complex: enables, NAS PMID:24406904

Identifier: GO:0061542
Synonyms: 3-demethylubiquinol-n 3-O-methyltransferase activity
Parent terms: is a O-methyltransferase activity; is a S-adenosylmethionine-dependent methyltransferase activity
